# monosomy

Organism: Homo sapiens
Source: Harmonizome dataset GeneRIF Biological Term Annotations
Set type: biological term
Association: gene-biological term associations from literature-supported statements describing functions of genes
Measurement: association by literature curation

one chromosome missing from an otherwise diploid chromosome set (Mammalian Phenotype Ontology, MP_0004026)

Genes (17):
ALK ANXA7 ASXL1 BCR CELF2 EGFR ETV6 GATA2 HSPB1 IKZF1 MECOM MGMT NF2 PTEN RANBP2 RUNX1 ZIC2
